Transcription factor: PRDM1 (PR/SET domain 1)
Species: Homo sapiens
Database: ChEA3 tissue library, heart
Content: genes co-expressed with the factor in samples of this tissue

Co-expressed genes (300):
FLRT3, FGD6, TOX3, NR6A1, RP11-551G24.2, SYT10, ZNF280B, HNF1B, CAPN13, OTX1, CCKBR, SKA1, SLC10A4, FZD5, FOXA1, ENO1P2, MINAR1, RAD51AP1, SALL1, DGKK, FKBP1AP2, CSNK2A2, TPM3P9, ISL1, FOLR1,
TRIM71, FAM89A, NCAPD2P1, PROM1, TXNP5, SLC17A8, RP11-589M4.4, ZNF93, KCNK10, WFDC2, ZSWIM6, SMARCC1, SENP1, ITLN2, SCAF4, RPL17P22, STXBP5L, RPS3AP34, CTC-260E6.7, PRIM1, SOFU1, TRPM6, RP11-142C4.4, LRRN1, CSE1L,
ACVR2B, AMOT, RUBCNL, ST8SIA3, ZBTB39, CBX5, CPAP, LSM12P1, NUCLEOLIN, PRRC2C, OVOL2, AFF2, CLDN2, GLYATL1P2, TAC3, LRIG3, PSTPIP2, BTF3L4, RRM2, CAB39P1, ATP6V0A2, SLC25A39P1, VN1R81P, EXPH5, ZNF280C,
DTL, CCDC34, ACRV1, UGT3A2, ANKRD61, RSL24D1P3, STOX1, NPM1P43, APELA, MRPL53P1, KIF24, SMC1A, ZNF571, RAB25, NUCLEOLINP1, ATP5MFP6, GLYATL2, CASP2, RSL24D1P8, NRP2, NUP50, GRHL2, MCM8, FIRRM, RP11-62J1.3,
CTAGE14P, CDC6, LAGE3P1, RFWD3, AIM2, AADAT, SGPL1, DSCAM, KIT, RP11-175P13.3, USP51, DRC2, DUSP6, EXO1, KIAA1958, HMGXB4, NEMP1, CIT, LYPD6, WDHD1, CCDC77, RP5-864K19.6, PLPPR5, OR7E117P, HACD3,
KIF4A, NEO1, RP11-65E22.2, SPDL1, GLYATL1P4, PABPC1P1, RP11-627K11.3, BRCC3P1, BRAP, TPM3P6, ZNF695, PROKR1, ATOH1, ALG8, ESRP1, NCAPH, THAP5P1, NASP, ZNF608, STIL, JADE3, RP11-214K3.5, RP11-330L19.2, RP4-800M22.2, PNN,
EZH2, CTC-359D24.3, EPHA6, NKX3-1, PTPN13, ANKRD45, EDARADD, KDM6A, HNRNPD, H2AZ1, MAK, SIN3A, SPRY4, BNIP3P27, RP11-325L12.5, DEPDC1B, KIF15, CPSF3, DDX18, TJP1, BMPER, NPAS4, ACSBG2, KLF3P1, HELLS,
RFC3, SLC35B4, ZNF134, RP11-576C12.1, ST8SIA2, TET1, RP11-792A8.3, RIOK1, POLD3, GINS1, MCM10, PRKD1, CTD-2339M3.1, HHEX, MASTL, PET117, CHEK1, RPL6, CXCR4, CEP72, RP11-142C4.5, TIAM2, RPL5, SRRM1, SEPTIN3,
HASPIN, SPTSSB, SRSF3, CNOT1, CTCF, REST, POU2F1, DDIAS, RPS6P25, MTAPP2, RPL36AP15, ZNF730, VIL1, POLHP1, CASK, ZNF124, HJURP, WNK3, RP11-420K14.6, RP11-107F6.4, RP3-399J4.4, FBXO5, RP11-598P20.3, AC021876.4, ZC4H2,
ZNF92, RFX6, GPR19, DCLRE1B, VN1R82P, SAP130, JTBP1, SETP10, H2AC16, TET3, KIF23, ENPP7P8, INSM1, RP11-139K1.2, NUP155, BAZ1B, CSTF3, FANCD2, AP000563.2, CBLN2, RPL21P121, SLC6A16, ZFHX2, RP11-777F6.3, ZNF415P1,
ERVV-2, LYPD6B, RP11-129B9.1, ADAMTS18, EML5, NOP56P3, RP11-501C14.7, KIF18A, AC012501.3, MASP2, RP11-8H2.1, SP1, BRIP1, NKX2-3, TLK2, MND1, CTC-421K24.1, KIF5C, P3H2, STRBP, SRSF7, AGO1, UNC5D, SOST, BNIP3P17,
SLC2A3, TIAM1, RP11-332O19.2, CSPP1, C5, RNFT2, PABPC1, EPHB2, DDX52, SMC3, CHRNB4, ODC1, PCDH7, UTP3, MYO6, USP42, CBX1, HIC2, RP11-8L18.2, CLVS2, CGN, RP11-333E13.2, EMC3-AS1, TCF7L2, ZNF195
